Organism: Pseudomonas aeruginosa PAO1
Source: Gene Ontology annotations
Aspect: molecular function
Evidence codes: IEA electronic annotation

Genes annotated directly (1):
- mtnC: enables, IEA

GO term: 2-hydroxy-3-keto-5-methylthiopentenyl-1-phosphate phosphatase activity
Catalysis of the reaction: 2-hydroxy-5-methylsulfanyl-3-oxopent-1-enyl phosphate + H2O = 1,2-dihydroxy-5-(methylsulfanyl)pent-1-en-3-one + phosphate.
Identifier: GO:0043716
Synonyms: 2-hydroxy-3-keto-5-methylthio-phosphopentene phosphatase activity; HK-MTPenyl-1-P phosphatase activity
Parent terms: is a phosphatase activity
